PMC7059712-40478 2020 907 MOESM4 ESM.xlsx-F F M 65 Vs 30 up-F65 Vs F30 Up
Homo sapiens, Enrichr library Rummagene signatures

Study: PMC7059712
Set type: gene sets mined from supplementary tables of open-access papers
Resource: https://rummagene.com/

Labelled up (228):
PECAM1, NDE1, GSN, ATP6V0E1, IRF9, HLA-DMA, SUN2, DNAJB1, RALGDS, FAM107A, MAN2A1, FNBP1, GRAMD1C, SLC7A2, HCLS1, HLA-DQA1, PTTG1IP, CRTC3, EMX2, HLA-DQA2, NFE2L2, FZD7, VPS13C, F13A1, HBP1,
GBP1, LEPR, ANXA2P2, HSPA1A, GBP3, CDKN1A, KANK1, MKNK2, LTBP3, ANXA2, ALDH1L1, NDRG1, ANGPT2, CNN3, SERPING1, ARHGEF10, ZFYVE16, KIF5B, ZNF395, AGT, CLK1, PALLD, ZIC1, RASSF4, SNAP23,
MTHFD2, ZBTB16, BCL6, C1QB, MAOB, AHNAK, ID1, TCF12, ASPH, YAP1, LYZ, IL13RA1, FA2H, PHIP, CD14, MCL1, S100B, TNS1, MNDA, IFITM2, OSMR, WWTR1, VSIG4, ICAM2, MID1IP1,
CLIC1, CD163, NTSR2, CLDN5, MS4A6E, PLTP, RYR3, LRIG1, KLF15, CEBPD, LRRC1, BST2, LGALS3BP, DAAM2, CCNL2, APOLD1, RAPGEF6, CAPN2, PADI2, FCER1G, PLXNB1, ANGPTL4, ANXA3, DICER1, CSRP1,
NFKBIA, NPC1, C1S, IQGAP1, DEPP1, ADM, CLIC4, MAP4K4, CCN1, IL1R1, TP53BP2, ZCCHC8, MLXIP, TM4SF1, FPR1, WSB1, ZC3HAV1, PFKFB3, STK3, ANXA1, ACSS3, VAMP3, TLN1, MYO6, PRODH,
ADAMTS1, CYBRD1, AHCTF1, KAT2B, ZFP36L1, MT1X, ATXN7, GADD45B, HBD, CBFB, MXI1, ABCA1, TLR2, NECAP2, HEPH, HBB, NPC2, PLOD2, RPS6KA5, ZCCHC24, ABCA2, SERPINA1, ADIPOR2, ZFP36, TIMP1,
TGFBR3, RNF114, EMP3, HNRNPF, ADD3, LRP4, MT2A, ANXA5, CEBPB, TAGLN, TPD52L1, NTRK2, SOX9, CNP, PLSCR1, GNA13, EDN1, CNTN2, SRGN, PYHIN1, LPIN1, GBP2, PILRB, VCAN, TMBIM1,
EMP1, CASC3, TNFRSF1A, PHGDH, CLDN11, DSE, MSN, CALCOCO2, EFNA1, UNG, STOM, DDR1, TGM2, BHLHE41, KIF13B, CTNNAL1, NPL, IGFBP7, SLCO4A1, AFF1, FSTL1, ITGB8, ID3, PLA1A, HLA-DRA,
CD74, RHOC, COTL1, IFITM1, LGALS3, IFITM3, PLIN2, NKTR, SMAD5, GEM, ATP11A, FGL2, F3, MS4A6A, CD9, LITAF, ERBB3, TIPARP, MBP, CEP350, DTNA, TMEM123, ELOVL1, TEAD1, TGFB2,
SLC26A2, KIF5A, FGF2
